Disease: diaphragmatic hernia 4, with cardiovascular defects
Species: Homo sapiens
Database: GenCC gene-disease validity submissions
Identifier: MONDO:0859571

Genes (1):
- ALDH1A2 (aldehyde dehydrogenase 1 family member A2): strong (autosomal recessive, Labcorp Genetics (formerly Invitae)) PMID:33565183 PMID:36263470; strong (autosomal recessive, G2P) PMID:33565183; strong (autosomal recessive, PanelApp Australia) PMID:10192400 PMID:33565183
